Set: Naive CD4+ T cell:Peripheral Blood
Species: Homo sapiens
Database: Enrichr library CellMarker Augmented 2021
Set type: marker genes of a cell type
Resource: http://biocc.hrbmu.edu.cn/CellMarker/

Genes (32):
ABLIM1, FHIT, CCR7, SERINC5, SLC40A1, SATB1, TSHZ2, GIMAP5, GPR183, ACTN1, GIMAP8, EIF3L, MYC, CD55, FAM117B, SVIL, TXK, RSL1D1, TMEM204, TESPA1, RPS5, MAL, EEF1B2, TRABD2A, IL7R,
TCF7, NELL2, PRKCA, LRRN3, C1orf162, NOSIP, LDLRAP1
